intrinsic apoptotic signaling pathway in response to endoplasmic reticulum stress (GO:0070059)
Mus musculus, miEAA, GO Annotations indirect mature

microRNAs (75):
- mmu-miR-1904
- mmu-miR-329-3p
- mmu-miR-3098-3p
- mmu-miR-425-5p
- mmu-miR-223-3p
- mmu-miR-497a-5p
- mmu-miR-665-3p
- mmu-miR-155-5p
- mmu-miR-204-5p
- mmu-miR-342-3p
- mmu-miR-5135
- mmu-miR-450b-5p
- mmu-let-7b-5p
- mmu-miR-466a-5p
- mmu-miR-466q
- mmu-miR-466i-5p
- mmu-miR-706
- mmu-miR-205-5p
- mmu-miR-466m-3p
- mmu-miR-429-3p
- mmu-miR-181a-5p
- mmu-miR-139-5p
- mmu-miR-24-2-5p
- mmu-miR-133a-3p
- mmu-miR-466f-3p
- mmu-miR-33-5p
- mmu-miR-495-3p
- mmu-miR-682
- mmu-miR-210-3p
- mmu-miR-27a-3p
- mmu-miR-466l-5p
- mmu-miR-452-3p
- mmu-miR-1192
- mmu-miR-138-5p
- mmu-miR-15a-5p
- mmu-miR-377-3p
- mmu-miR-669f-3p
- mmu-miR-17-5p
- mmu-miR-26a-5p
- mmu-miR-7b-5p
- mmu-miR-195a-5p
- mmu-miR-466k
- mmu-miR-30e-5p
- mmu-miR-217-5p
- mmu-miR-466e-5p
- mmu-miR-466p-5p
- mmu-miR-181b-5p
- mmu-miR-1187
- mmu-miR-3105-3p
- mmu-miR-23a-3p
- mmu-miR-3082-5p
- mmu-miR-24-3p
- mmu-miR-467a-5p
- mmu-miR-362-3p
- mmu-miR-129-5p
- mmu-miR-344-3p
- mmu-miR-503-5p
- mmu-miR-466o-3p
- mmu-miR-29b-3p
- mmu-miR-466d-5p
- mmu-miR-758-3p
- mmu-miR-16-5p
- mmu-miR-709
- mmu-miR-467f
- mmu-miR-301b-3p
- mmu-miR-34a-5p
- mmu-miR-669c-3p
- mmu-miR-449a-5p
- mmu-miR-124-3p
- mmu-miR-149-5p
- mmu-miR-3062-5p
- mmu-miR-340-5p
- mmu-miR-466i-3p
- mmu-miR-125b-5p
- mmu-miR-541-5p
